NDC80 (Homo sapiens): relations recorded in MSigDB transcription factor motif sets

NDC80 has its expression controlled by YY1; ZIC2; ZIC3.